Pax6 (paired box 6)
Mus musculus, TransmiR v3, literature

Activated microRNAs (1):
- mmu-mir-204: PMID 23516376

Repressed microRNAs (1):
- mmu-mir-124-3: PMID 24773074
